# neuron projection morphogenesis (GO:0048812)

Organism: Caenorhabditis elegans
Source: WormEnrichr library GO Biological Process GeneRIF
Set type: genes linked to the term through PubMed papers that mention both

Genes (27):
arr-1, cam-1, daf-18, dgn-1, dig-1, dlk-1, dsh-1, egl-15, erm-1, fntb-1, hst-3.1, hst-3.2, kal-1, lin-4, mig-1, mig-15, prkl-1, rhgf-1, spon-1, src-1, unc-115, unc-116, unc-40, unc-5, unc-6,
vang-1, wve-1
